# intrinsic apoptotic signaling pathway

Organism: Danio rerio
Source: ZFIN single-gene phenotypes, by affected structure or process
Aspect: biological process

The series of molecular signals in which an intracellular signal is conveyed to trigger the apoptotic death of a cell. The pathway starts with reception of an intracellular signal (e.g. DNA damage, endoplasmic reticulum stress, oxidative stress etc.), and ends when the execution phase of apoptosis is triggered. The intrinsic apoptotic signaling pathway is crucially regulated by permeabilization of the mitochondrial outer membrane (MOMP).

Genes whose perturbation gives this phenotype (1):
- cdk5rap3 (CDK5 regulatory subunit associated protein 3): (increased process quality) AB + MO1-cdk5rap3 ZDB-PUB-110518-46

Further genes annotated to more specific terms (3):
aurka, cebpa, eftud2

Identifier: GO:0097193
Synonyms: intrinsic apoptotic pathway; intrinsic apoptotic signalling pathway; mitochondrial-mediated apoptotic pathway
Parent terms: is a intracellular signal transduction; is a apoptotic signaling pathway
Child terms with annotated genes: intrinsic apoptotic signaling pathway by p53 class mediator (3)
